6-Mercaptopurine CTD 00007042
Homo sapiens, Enrichr library DSigDB

Set type: genes related to a drug: targets, kinase assay hits, perturbation signatures and literature links
Resource: http://tanlab.ucdenver.edu/DSigDB/DSigDBv1.0/

Genes (36):
- KDM4E (lysine demethylase 4E)
- BAZ2B (bromodomain adjacent to zinc finger domain 2B)
- NUDT15 (nudix hydrolase 15)
- VAV1 (vav guanine nucleotide exchange factor 1)
- HLA-DRB1 (major histocompatibility complex, class II, DR beta 1)
- VDR (vitamin D receptor)
- GCLM (glutamate-cysteine ligase modifier subunit)
- GSS (glutathione synthetase)
- TDP1 (tyrosyl-DNA phosphodiesterase 1)
- IDH1 (isocitrate dehydrogenase (NADP(+)) 1)
- SOD2 (superoxide dismutase 2)
- RELA (RELA proto-oncogene, NF-kB subunit)
- CYP2C9 (cytochrome P450 family 2 subfamily C member 9)
- GPX3 (glutathione peroxidase 3)
- CYP1A2 (cytochrome P450 family 1 subfamily A member 2)
- NFKB1 (nuclear factor kappa B subunit 1)
- GSTM1 (glutathione S-transferase mu 1)
- NFE2L2 (NFE2 like bZIP transcription factor 2)
- MAP2K1 (mitogen-activated protein kinase kinase 1)
- GAPDH (glyceraldehyde-3-phosphate dehydrogenase)
- TPMT (thiopurine S-methyltransferase)
- TYMS (thymidylate synthetase)
- IMPDH2 (inosine monophosphate dehydrogenase 2)
- TNFRSF10B (TNF receptor superfamily member 10b)
- CD28 (CD28 molecule)
- CYP2C19 (cytochrome P450 family 2 subfamily C member 19)
- KDM4A (lysine demethylase 4A)
- HLA-DQA1 (major histocompatibility complex, class II, DQ alpha 1)
- GPX2 (glutathione peroxidase 2)
- CYP2D6 (cytochrome P450 family 2 subfamily D member 6 (gene/pseudogene))
- HBB (hemoglobin subunit beta)
- ALDH1A1 (aldehyde dehydrogenase 1 family member A1)
- TP53 (tumor protein p53)
- AHR (aryl hydrocarbon receptor)
- BCL2L1 (BCL2 like 1)
- CYP3A4 (cytochrome P450 family 3 subfamily A member 4)
